Relations of Homo sapiens GPR21 in MSigDB transcription factor motif sets, through Pathway Commons

GPR21 has its expression controlled by CRX; FOXO4; GATA4; MYB; NF1; NFE2L2; POU2F1; POU3F2; REPIN1; STAT5B; TEAD1; TFAP4; ZEB1.